Organism: Danio rerio
Source: Gene Ontology annotations
Aspect: molecular function
Evidence codes: IBA biological aspect of ancestor; IEA electronic annotation

Genes annotated directly (4):
- prpf39 (PRP39 pre-mRNA processing factor 39 homolog (yeast)): contributes to, IBA
- si:ch211-114c17.1 (si:ch211-114c17.1): contributes to, IBA
- si:dkeyp-104f11.2: enables, IEA
- snrpc (small nuclear ribonucleoprotein polypeptide C): enables, IEA

GO term: pre-mRNA 5'-splice site binding
Binding to a pre-mRNA 5' splice site sequence.
Identifier: GO:0030627
Synonyms: pre-mRNA 5' splice site binding
Parent terms: is a pre-mRNA binding
